INHBE (Homo sapiens): relations recorded in curated interaction databases

INHBE interacts with ADAMTS7 (BioGRID) [PMID 33961781]; ANKRD46 (IntAct/BioGRID) [PMID 28514442]; APP (IntAct/BioGRID) [PMID 28514442, 33961781]; C1QTNF9B (BioGRID) [PMID 33961781]; C1orf54 (BioGRID) [PMID 33961781]; CCL3 (BioGRID) [PMID 33961781]; CELSR1 (BioGRID) [PMID 33961781]; COLEC10 (IntAct/BioGRID) [PMID 26186194, 28514442, 33961781]; CPA2 (IntAct/BioGRID) [PMID 28514442]; DKK3 (IntAct/BioGRID) [PMID 28514442, 33961781]; ELAVL1 (BioGRID) [PMID 19322201]; EPPIN-WFDC6 (BioGRID) [PMID 33961781]; ERBIN (BioGRID) [PMID 33961781]; F2 (BioGRID) [PMID 33961781]; FAM169A (IntAct/BioGRID) [PMID 28514442, 33961781]; FAM234A (BioGRID) [PMID 33961781]; FBXO45 (BioGRID) [PMID 33961781]; FRAS1 (BioGRID) [PMID 33961781]; FST (BioGRID) [PMID 12242034]; HNF4A (BIND) [PMID 14988562]; HPN (BioGRID) [PMID 33961781]; HSPA5 (IntAct/BioGRID) [PMID 28514442, 33961781]; LLCFC1 (BioGRID) [PMID 33961781]; LY6H (BioGRID) [PMID 33961781]; MANBA (BioGRID) [PMID 33961781].
INHBE interacts with MYCBP2 (BioGRID) [PMID 33961781]; MYO1F (IntAct/BioGRID) [PMID 28514442]; NOTCH2 (BioGRID) [PMID 33961781]; PASK (BioGRID) [PMID 33961781]; PCDHGB5 (BioGRID) [PMID 33961781]; PCSK9 (BioGRID) [PMID 33961781]; PDGFRA (BioGRID) [PMID 33961781]; PRMT7 (IntAct/BioGRID) [PMID 28514442]; PTEN (BioGRID) [PMID 15717329]; SCAP (BioGRID) [PMID 33961781]; SCGB2A2 (BioGRID) [PMID 33961781]; SHMT2 (BioGRID) [PMID 22658674]; SPRYD3 (BioGRID) [PMID 33961781]; SPSB2 (BioGRID) [PMID 33961781]; ST14 (BioGRID) [PMID 33961781]; TMPRSS13 (BioGRID) [PMID 33961781]; TRIB1 (BioGRID) [PMID 33961781]; UST (IntAct/BioGRID) [PMID 28514442, 33961781]; VHL (IntAct/BioGRID) [PMID 28514442, 33961781]; VWDE (BioGRID) [PMID 33961781]; WFDC6 (BioGRID) [PMID 33961781].